Organism: Homo sapiens
Source: miEAA, miRTarBase mature

microRNAs (18):
hsa-miR-106b-5p, hsa-miR-1180-3p, hsa-miR-1180-5p, hsa-miR-1236-3p, hsa-miR-17-5p, hsa-miR-20a-5p, hsa-miR-22-3p, hsa-miR-221-3p, hsa-miR-222-3p, hsa-miR-224-5p, hsa-miR-25-3p, hsa-miR-26b-5p, hsa-miR-370-3p, hsa-miR-423-3p, hsa-miR-504-5p, hsa-miR-520g-3p, hsa-miR-605-5p, hsa-miR-663a

microRNA set: TCEAL1
